Organism: Schizosaccharomyces pombe
Source: PomBase single-locus phenotype annotations

Genes whose perturbation gives this phenotype (1):
- dcr1 (dicer): dcr1delta (deletion, Chromatin immunoprecipitation experiment) PMID:27738016

Phenotype: increased DNA damage at rDNA during G0
A cell phenotype in which the amount of DNA damage measured at ribosomal DNA in a cell is greater than normal during G0 phase. The number, extent, or both of damage sites may be increased.
Identifier: FYPO:0007639
Synonyms: increased DNA damage at rDNA during cell quiescence; increased DNA damage at rDNA during quiescence; increased DNA damage at ribosomal DNA
Parent terms: is a increased DNA damage
